Organism: Mus musculus
Source: MSigDB 2026.2.Mm, Mammalian Phenotype Ontology

Members (706):
1700069L16Rik, AA467197, Aadac, Aadacl4, Abca1, Abca5, Abcc10, Abcc4, Abl1, Ace2, Acss3, Adamts2, Adamts6, Adh6a, Adk, Adnp2, Adrm1, Aff1, Agpat5, Aif1l, Aim2, Aire, Ak7, Akt1, Alad,
Aldh1a2, Alpl, Amelx, Angpt2, Ank1, Ankrd49, Ano2, Anxa1, Ap2b1, Apbb1ip, Apex2, Apobec1, Araf, Arb2a, Arg2, Arhgap1, Arhgap45, Arhgap5, Arid5b, Arl16, Asah1, Asb1, Asb16, Asb5, Ascl5,
Asl, Asphd1, Asxl1, Atcay, Atg16l1, Atg5, Atm, Atmin, Atp11a, Atp1a1, Atp5f1b, Atr, B9d2, Babam1, Bad, Bag3, Bag4, Bax, Bbs12, Bcl10, Bcl11a, Bcl11b, Bcl2, Bcl6, Bhlhe40,
Bmi1, Bmp10, Bmp3, Bok, Braf, Brat1, Brca2, Brd10, Brd2, Btbd18, Btbd7, Cabin1, Cacna1a, Cacna2d2, Cacnb4, Cactin, Cacybp, Calb1, Camk4, Canx, Card11, Card14, Carm1, Carmil2, Casp14,
Casp3, Cbfb, Cbl, Cbx4, Ccdc198, Ccl21a, Ccl28, Ccnb2, Ccnd3, Ccr3, Ccr7, Ccr9, Cd247, Cd28, Cd2ap, Cd38, Cd3e, Cd3g, Cd5l, Cd7, Cd8b1, Cdk6, Cdkn1b, Cdkn2a, Cdkn2c,
Cer1, Cfap53, Chd7, Chrd, Chst11, Chst2, Chuk, Churc1, Cimap1b, Cish, Clec4d, Clec5a, Clip2, Clnk, Clock, Cngb3, Cobl, Cobll1, Col10a1, Col4a2, Col5a2, Cops8, Coro1a, Cplane2, Crebbp,
Crip3, Crkl, Crx, Csf1, Ctc1, Ctla4, Ctsd, Ctsl, Cul9, Cux1, Cxcr2, Cxcr4, Cycs, Cyld, Cyp11b1, Cyp1a1, Cyrib, Cys1, Dab1, Dad1, Dagla, Dcaf15, Dck, Dclre1c, Ddb1,
Dhrs7b, Dhx8, Dip2c, Dmtf1, Dnai3, Dnajc11, Dnase2a, Dnmt3b, Dock1, Dock10, Dock11, Dtx4, Dusp5, Dvl3, E2f1, E2f4, E2f6, Ece1, Ecscr, Ednra, Eef1a2, Elavl1, Elk4, Enpp1, Ep300,
Erap1, Errfi1, Esr1, Ets1, Ewsr1, Eya1, Eya2, Fads2, Fam120c, Fam124a, Fam161b, Fam167a, Fam185a, Fam219a, Fam227b, Fam53a, Fam81a, Fancc, Fancm, Fas, Fasl, Fat3, Fbln1, Fbrsl1, Fbxo25,
Fbxo7, Fbxw16, Fbxw18, Fbxw20, Fbxw25, Fen1, Fes, Fgd1, Fgf10, Fgf20, Fgf23, Fgfr2, Fhip2b, Flcn, Fli1, Fmo3, Fnip1, Fos, Foxh1, Foxi3, Foxn1, Foxp3, Fubp1, Fus, Fyb1,
Fzd9, Gabpa, Gabra5, Gadd45a, Gadl1, Gak, Garin1a, Garin1b, Garin2, Gas2l2, Gata3, Gdap1, Gdf6, Gfi1, Gfi1b, Gimap3, Gimap5, Gin1, Glra1, Gm10851, Gm15551, Gm5148, Gnai2, Gnas, Golph3,
Golt1b, Gpr83, Gprc6a, Grap2, Gsdma3, Gtf2ird1, Gulo, H13, H2-Aa, H4c16, Hax1, Hcfc2, Hcls1, Hectd3, Hells, Hephl1, Hhat, Hivep2, Hormad2, Hoxa1, Hoxa3, Hoxb9, Hoxc13, Hps6, Hr,
Hsd17b3, Hspg2, Htra2, Hycc1, Hydin, Id3, Ifng, Ikbkg, Ikzf1, Il10, Il13ra1, Il15, Il2rb, Il2rg, Il6st, Il7, Il7r, Ing1, Inpp5d, Irak4, Irf1, Irf4, Ism1, Isx, Itgb6,
Itk, Itpkb, Jag2, Jak1, Jak3, Jarid2, Jmjd6, Kat6a, Kbtbd3, Kcnn4, Kdelr1, Kif16b, Kiss1r, Kit, Kitl, Kl, Klf13, Klhl1, Klhl6, Klk10, Klk11, Kmt2e, Krt1, Krt27, Krt33a,
Krt33b, Krt34, Krt72, Krtap7-1, Krtap9-5, Lair1, Lama2, Lama5, Lamp2, Lat, Lbr, Lck, Lcn2, Lcp2, Lgals9, Lgr6, Lhcgr, Lhx5, Lig4, Lmna, Lmod3, Lrfn2, Lrig3, Lrp11, Lrp2,
Lrp6, Lrrc17, Lrrc8a, Lta, Ltbr, Lyn, Macroh2a2, Maml1, Map3k14, Mapkapk3, Marchf3, Marveld3, Mc2r, Mcm4, Mdc1, Mdm2, Megf8, Meis3, Mesd, Mfng, Minar1, Mir205hg, Mmp13, Mmp15, Mmp20,
Mogs, Morc2a, Mpl, Msi2, Mtap, Mtor, Myb, Mybphl, Naa25, Naa38, Nbn, Ncaph2, Nckap1l, Ncor1, Ndst1, Nfam1, Nfat5, Nfatc2, Nfe2l2, Nfil3, Nfkb2, Nfkbia, Nhej1, Niban3, Nlk,
Notch1, Notch3, Noxa1, Nras, Nsun2, Nudcd3, Nuggc, Nxnl2, Oas1c, Odaph, Otc, Otop1, Pabir2, Pag1, Parl, Parp2, Patz1, Pax1, Pax3, Pax9, Pbx1, Pcgf2, Pclaf, Pcsk5, Pcsk9,
Pdgfra, Pdgfrb, Pdia6, Pfdn1, Pgc, Pglyrp4, Phc1, Phf20, Pigv, Pik3cg, Pikfyve, Pip, Pknox1, Pla2g5, Plppr5, Plxnd1, Pnp, Pold1, Pole3, Pole4, Polg, Polr1b, Ppargc1a, Ppm1d, Ppp3cb,
Ppp4r3b, Prdm8, Prkch, Prkcq, Prkdc, Prmt7, Proser2, Prss12, Prss16, Prss21, Prss33, Prss35, Prss47, Prss48, Prss54, Prss55, Prss57, Psen2, Psma8, Psmb10, Psmb11, Psme4, Psph, Pstpip1, Ptcra,
Pten, Ptgis, Pth1r, Ptpn2, Ptpn22, Ptpn6, Ptprc, Ptprz1, Pttg1, Pura, Pwwp3a, Qrich1, Rabl3, Rad50, Rag1, Rag2, Rap1gds1, Rasgrp1, Rassf2, Rassf5, Rc3h1, Recql4, Relb, Rffl, Rfx5,
Rhag, Rhbdf1, Rhoh, Ripk1, Ripply3, Rlim, Rnaseh2b, Rnasel, Rnf148, Rnf168, Rnf208, Rnf223, Rnf34, Rnf5, Rnf8, Ror1, Rora, Rorc, Rpap3, Rpl22, Rpl27a, Rplp1, Rps27l, Rras2, Rrm2b,
Rsad1, Runx1, Runx2, Ruvbl2, Ryr2, Sac3d1, Sall3, Satb1, Scel, Selenbp1, Serpini2, Setd5, Sgpl1, Sh3pxd2a, Shisal1, Shprh, Sit1, Six1, Skida1, Slc15a1, Slc19a1, Slc22a6, Slc24a4, Slc25a46, Slc29a3,
Slc30a4, Slc38a7, Slc46a2, Smad3, Smad7, Snai2, Snd1, Snhg14, Snrnp40, Soat1, Socs1, Sox14, Sp3, Sp4, Spata31f3, Spi1, Spink13, Spns2, Spop, Spred1, Spryd4, Ssr2, Stat3, Stat5a, Stat5b,
Sting1, Stk36, Stk4, Stub1, Stx7, Sult1a1, Syk, Syngr1, Tacc3, Tbata, Tbx1, Tcaf2, Tcf12, Tcf3, Tcf7, Tcirg1, Tdp2, Tekt1, Ten1, Tent2, Terb1, Tespa1, Tet2, Tgm2, Thap4,
Themis, Thoc1, Timm13, Tkfc, Tle4, Tll1, Tmem248, Tmem74, Tmprss2, Tnf, Tnfrsf10b, Tnfrsf11a, Tnfrsf25, Tnfrsf8, Tnfsf10, Tnfsf11, Tomm5, Top2a, Tpp2, Tppp3, Trabd2b, Traf2, Traf3, Traf3ip3, Traf6,
Trappc10, Trat1, Trex1, Trim13, Trp53, Trp53bp1, Trp53bp2, Tsc1, Tsc22d3, Ttc7, Ttc9, Tulp4, Tusc2, Twist2, Twsg1, Tyk2, Tyro3, Ubd, Ube2n, Ubl4b, Ung, Upf3b, Usp17lc, Vamp4, Vav1,
Vdr, Vegfa, Vegfd, Vnn3, Was, Wbp11, Whrn, Wipf1, Wnt1, Wnt4, Wnt5a, Wrn, Wwox, Xpnpep1, Xrcc4, Xrcc5, Xrcc6, Ythdf3, Zap70, Zbtb1, Zc2hc1b, Zc2hc1c, Zc3h11a, Zeb1, Zfat,
Zfp14, Zfp36, Zfp366, Zfp521, Zfp871, Zmpste24

Gene set: MP_ABNORMAL_THYMUS_MORPHOLOGY
any structural anomaly of the primary lymphoid organ that is required for maturation of T cells and secretion of thymosins, hormones that stimulate the development of antibodies; the thymus also stimulates the production of certain pituitary gland hormones that promote growth and sexual maturation
Exact source: MP:0000703
